Disease: T-CELL IMMUNODEFICIENCY, RECURRENT INFECTIONS, AND AUTOIMMUNITY WITH OR WITHOUT CARDIAC MALFORMATIONS
Species: Homo sapiens
Database: DisGeNET, all sources
UMLS: C3553943
Class: Disease or Syndrome

Score 0.3 or more (1):
- STK4 (serine/threonine kinase 4)

Score below 0.1, mostly text-mined (7):
MST1, FOXO1, IL2, IL17A, PDX1, FOXP3, FUNDC1
